Organism: Rattus norvegicus
Source: Rat Genome Database disease ontology annotations
Evidence codes: ISO sequence orthology

Genes annotated directly (1):
- Gnb2 (G protein subunit beta 2): ISO from OMIM; ISO from ClinVar PMID:25741868

Disease: NEURODEVELOPMENTAL DISORDER WITH HYPOTONIA AND DYSMORPHIC FACIES
This disease is characterized by global developmental delay and hypotonia apparent from birth.
Identifier: DOID:9001288
Synonyms: NEDHYDF
Parent terms: is a Facies; is a Neurodevelopmental Disorders; is a Muscle Hypotonia
